Set: Bloom Syndrome
Species: Homo sapiens
Database: Enrichr library DisGeNET
Set type: genes associated with a disease
Resource: https://www.disgenet.org

Genes (79):
ADAM15, APRT, ATM, ATR, BLM, BRCA1, BRCA2, BRIP1, CBL, CDKN1A, CDKN1B, CHEK2, CRYGD, CYBB, DMC1, EIF2S1, EIF4E, FANCC, FANCD2, FANCF, FANCM, FES, FLNB, FXN, GYPA,
H2AX, IFNG, IL4, LBR, LIG1, MDM2, MLH1, MSH2, MUS81, MYC, NBN, NCF1, NME1, NR2C2, NSMCE2, NXF1, PKM, PLAT, PMAIP1, PML, POLD4, PRRT2, PUF60, RAD51, RAD51D,
RECQL4, RIMS2, RMI2, SCD, SCN5A, SEC14L2, SERPINA1, SERPINB3, SERPINE1, SLC12A9, SLX4, SMN1, SMN2, SOD1, SOD2, SPIDR, SUMO2, SUMO3, TCHP, TOP2B, TOPBP1, TP53, TRBV20OR9-2, UNG, USO1,
WDTC1, WRN, XPA, XRS
